protein-DNA covalent cross-linking activity
Canis lupus familiaris, Gene Ontology annotations

Catalysis of the cross-link between a protein and a DNA abasic site, forming a thiazolidine linkage between a DNA ring-opened abasic site and the alpha-amino and sulfhydryl substituents of cysteine residue of the protein.

Identifier: GO:0160129
Parent terms: is a lyase activity
Aspect: molecular function
Evidence codes: IBA biological aspect of ancestor; IEA electronic annotation

Genes annotated directly (1):
- HMCES (5-hydroxymethylcytosine binding, ES cell specific): enables, IBA; IEA
